GO term: cellular response to chloroquine
Species: Mus musculus
Database: Gene Ontology annotations
Description: Any process that results in a change in state or activity of a cell (in terms of movement, secretion, enzyme production, gene expression, etc.) as a result of a chloroquine stimulus.
Identifier: GO:1902350
Parent terms: is a cellular response to nitrogen compound; is a response to chloroquine
Aspect: biological process
Evidence codes: IDA direct assay

Genes annotated directly (1):
- Tlr9 (toll-like receptor 9): acts upstream of or within, IDA PMID:17475835
